Gene list: PMC10296711__F5
Species: Homo sapiens
Database: Harmonizome dataset PFOCR Pathway Figure Associations 2024
Description: Schematic illustration of the activation process of TLR receptors and their downstream signaling molecules upon activation forming the TLR-MYD88-IRAK1/4-TRAF6-NFKB/IRF or TLR3/TLR4-TRIF-IRF/NFKB signaling pathways (Pathway Figure Optical Character Recognition, )
Study: PMC10296711
Link: https://pfocr.wikipathways.org/figures/PMC10296711__F5.html
Set type: pathway
Association: protein-pathway associations extracted from figures in published literature
Measurement: association by literature curation

Genes (20):
CCL2, CD80, CD86, IL6, IRAK1, IRAK4, LTA, MYD88, TLR1, TLR10, TLR2, TLR3, TLR4, TLR5, TLR6, TLR7, TLR8, TLR9, TNF, TRAF6
